dilated cardiomyopathy 3B
Homo sapiens, GenCC gene-disease validity submissions

Identifier: MONDO:0010542

Genes (1):
- DMD (dystrophin): definitive (x-linked, Ambry Genetics); definitive (x-linked recessive, Natera)
